Relations of Homo sapiens INTS5 in MSigDB transcription factor motif sets, through Pathway Commons

INTS5 has its expression controlled by CEBPD; GATA1; NRF1.